# Atg12 activating enzyme activity

Organism: Homo sapiens
Source: Gene Ontology annotations
Aspect: molecular function
Evidence codes: IBA biological aspect of ancestor; IDA direct assay; IEA electronic annotation; IMP mutant phenotype; ISS sequence or structural similarity

Catalysis of the activation of the small ubiquitin-related modifier APG12, through the formation of an ATP-dependent high-energy thiolester bond.

Genes annotated directly (1):
- ATG7 (autophagy related 7): enables, IMP (part of autophagosome assembly; has input ATG12) PMID:22170151; IDA (part of cellular response to stress; part of protein lipidation involved in autophagosome assembly; has input ATG12) PMID:37943659; IBA; IEA; 1 more

Identifier: GO:0019778
Parent terms: is a ubiquitin-like modifier activating enzyme activity
